rno-miR-377-3p
Rattus norvegicus, miRDB v6.0

Method: targets predicted by MirTarget, scored from 50 to 100; a score above 80 is most likely real

Predicted targets, score 80 to 90 (32):
Brinp2, Zfp143, Brcc3, Xk, Itga10, Cdc14b, Hook2, Mtrr, Snupn, Fhl1, Omg, Mmp24, Pnisr, Syt4, Zfhx4, Lrguk, Arc, Ggnbp2, Ift38, Rab20, Aif1l, Spam1, Tmem168, Lmtk2, Nuak2,
Arl6ip6, Etnk2, Atp6v1e1, Dcaf1, Dnaaf6, Dab2, Gab1

Predicted targets, score 90 to 100 (9):
- Btbd1 (BTB domain containing 1)
- Slc22a14 (solute carrier family 22, member 14)
- Fgl1 (fibrinogen-like 1)
- Fam221a (family with sequence similarity 221, member A)
- Aldh9a1 (aldehyde dehydrogenase 9 family, member A1)
- Tmem185a (transmembrane protein 185A)
- Zfp652 (zinc finger protein 652)
- Duox2 (dual oxidase 2)
- Pxmp2 (peroxisomal membrane protein 2)
